Organism: Homo sapiens
Source: Enrichr library DisGeNET
Set type: genes associated with a disease
Resource: https://www.disgenet.org

Genes (31):
- ODC1 (ornithine decarboxylase 1)
- CALM2 (calmodulin 2)
- IL10 (interleukin 10)
- SUB1 (SUB1 regulator of transcription)
- RMDN2 (regulator of microtubule dynamics 2)
- APOL1 (apolipoprotein L1)
- CDKN2B (cyclin dependent kinase inhibitor 2B)
- RMDN1 (regulator of microtubule dynamics 1)
- CXCL10 (C-X-C motif chemokine ligand 10)
- GMPS (guanosine monophosphate synthase)
- NXT1 (nuclear transport factor 2 like export factor 1)
- UTS2R (urotensin 2 receptor)
- HP (haptoglobin)
- MSR1 (macrophage scavenger receptor 1)
- MRPL28 (mitochondrial ribosomal protein L28)
- RMDN3 (regulator of microtubule dynamics 3)
- LSAMP (limbic system associated membrane protein)
- HLA-G (major histocompatibility complex, class I, G)
- CALM1 (calmodulin 1)
- IL6 (interleukin 6)
- TNF (tumor necrosis factor)
- APBB3 (amyloid beta precursor protein binding family B member 3)
- NOS2 (nitric oxide synthase 2)
- LAMP3 (lysosome associated membrane protein 3)
- PEX16 (peroxisomal biogenesis factor 16)
- HPR (haptoglobin-related protein)
- TMPRSS11D (transmembrane serine protease 11D)
- SRA1 (steroid receptor RNA activator 1)
- CALM3 (calmodulin 3)
- SYBU (syntabulin)
- SERPINA1 (serpin family A member 1)

Gene set: African Trypanosomiasis
